Organism: Rattus norvegicus
Source: Gene Ontology annotations
Aspect: biological process
Evidence codes: IC inferred by curator; IDA direct assay; IEA electronic annotation; ISO sequence orthology; ISS sequence or structural similarity

Genes annotated directly (4):
- Bak1 (BCL2-antagonist/killer 1): involved in, ISO
- Slc22a1 (solute carrier family 22 member 1): involved in, IDA PMID:15817714
- Bax (BCL2 associated X, apoptosis regulator): involved in, ISS; ISO
- Atp1a1 (ATPase Na+/K+ transporting subunit alpha 1): involved in, IC PMID:18075585

Genes annotated directly: involved in, IEA (8):
- Atp1a4 (ATPase Na+/K+ transporting subunit alpha 4)
- Atp1b2 (ATPase Na+/K+ transporting subunit beta 2)
- Atp1b1 (ATPase Na+/K+ transporting subunit beta 1)
- Atp1b3 (ATPase Na+/K+ transporting subunit beta 3)
- Myh9 (myosin, heavy chain 9)
- Atp1a2 (ATPase Na+/K+ transporting subunit alpha 2)
- Atp1a3 (ATPase Na+/K+ transporting subunit alpha 3)
- Atp12a (ATPase H+/K+ transporting non-gastric alpha2 subunit)

GO term: establishment or maintenance of transmembrane electrochemical gradient
The directed movement of ions to establish or maintain an electrochemical gradient across a membrane by means of some agent such as a transporter or pore.
Identifier: GO:0010248
Parent terms: is a monoatomic ion transmembrane transport
